Organism: Homo sapiens
Source: DSigDB
Evidence: ChEMBL activity

Targets (1):
- NFE2L2 (NFE2 like bZIP transcription factor 2): Potency 115.8 nM

Compound: anisomycin
